Organism: Mus musculus
Source: Enrichr library Allen Brain Atlas 10x scRNA 2021
Set type: marker genes of a cell type
Resource: https://portal.brain-map.org/

Up-regulated or higher (28):
Bcl2 Kcnk3 Cerk Creb3l2 Rnf144b Zfp260 GM28285 Gm13629 Gpr176 Pla2g3 Phlda1 Akain1 Cited2 Lgi2 Aff2 3110021N24RIK Ldhb Plekhh2 Myo1e Wbp1l Dclk2 Ifitm10 Stambpl1 Dnajc27 Dusp26
Lbh Klhl32 Tcap

Down-regulated or lower (42):
A230006K03Rik, A830018L16Rik, Ak5, Ano3, Aplp1, Arpp21, Bcl11a, Camk2a, Camk2b, Cdk14, Cdkl5, Celf5, Chl1, Clstn2, Cnih2, Cplx2, Ctxn1, Dapk1, Epha5, Gap43, Gpr158, Grm8, Hivep3, Itm2c, Kcnd3,
Lgi1, Lingo2, Marcks, Nedd4l, Nlgn1, Nmnat2, Nrcam, Nrg3os, Pcsk2, Ptprn, Rasgrf1, Rbfox3, Sez6l, Slc8a1, Tagln3, Tmeff2, Wasf1

Set: Mouse 106 Pvalb
